Parkinson's disease 20
Rattus norvegicus, Alliance of Genome Resources disease annotations

An early-onset Parkinson disease that has material basis in homozygous mutation in the SYNJ1 gene on chromosome 21q22.

Identifier: DOID:0060898
Synonyms: early-onset Parkinson's disease 20; early-onset Parkinson disease 20; PARK20
Parent terms: is a autosomal recessive disease; is a early-onset Parkinson's disease
Evidence codes: IEA electronic annotation

Associated genes (1):
- Synj1 (synaptojanin 1): implicated via orthology, IEA based on SYNJ1 (Hsa), Synj1 (Mmu)
